Transcription factor: ZNF432 (zinc finger protein 432)
Species: Homo sapiens
Database: ChEA3 tissue library, prostate
Content: genes co-expressed with the factor in samples of this tissue

Co-expressed genes (300):
ZNF841 ZNF587 FARP1 ZNF577 AC074141.3 ZNF587B ZNF493 NKTR ZNF814 DDX17 ZNF875 RGPD6 GK5 DPY19L3 MDM4 TPM3P9 PHC3 ZNF649 GCC2 SMG1 CFLAR SMAD2 THUMPD1 N4BP2L2 ZNF761
AGO3 ENOSF1 FBXL20 ZNF224 ZNF320 TNRC6B ATP8A1 ZNF708 PSMD10P1 AC092881.1 NOTCH2NLA ZNF283 NFIB MPDZ ZNF431 ARIH1 ZNF615 INO80D RBM47 CATSPER2 DNAJC10 ARHGEF38 ZNF549 CHD2 PLEKHA5
ARID1B UTRN GRK3 NPIPB4 TTC3 AMN1 ZNF552 RP11-226E21.4 ZNF506 ZNF562 BRWD1 ZNF439 GOLGB1 MPV17L LPP ZNF417 ZNF528 ZNF891 HERC2P9 ZNF765 ANKRD36 MORC4 ZNF585A APOL4 HOOK3
SHPRH GARRE1 RGPD5 AL136097.1 GTF2IRD2 SORBS2 SLC25A27 NPIPB5 MED28 ARL17B TXLNGY RP11-437B10.1 GOLGA4 ABCA5 ZNF586 ZFP14 OGT ZNF233 PIKFYVE CCDC125 RP4-620E11.4 TVP23C MSI2 FAM241A BAZ2B
PHF21B ZNF606 LRCH1 PCCA CSPG4P12 ZNF350 DYNAP TAF9BP1 PDE3B NEDD4 ZNF667 ZNF33A MRTFB POU5F2 SMG1P3 MBD5 LRCH3 ZNF559-ZNF177 SMAD4 NPHP3 MYO9A RP11-274B21.1 ZNF780B ZBTB20 NHLRC2
CPLANE1 ZNF280D UBAP1L RP11-124L9.2 INTS6 ZNF83 HYCC2 FGF13 ZNF333 SLC35A3 CDRT4 FAM227A DOP1B TAB3 HLA-DQA1 ZNF264 PSMG4 CC2D2A PLCB1 SMG1P1 ZKSCAN1 CA5B ZNF331 ZNF226 RBM39
RSKR TSHZ2 ATXN3 ZNF440 METTL21AP1 FRMD4A CFAP44 PFN1P2 USF3 AFF1 ZNF207 WDR27 ZNF621 WSB1 USP34 AF111168.1 PBOV1 RALGAPB KANSL1L ATP6V0A2 ZNF26 NOPCHAP1 ZNF160 PM20D2 CPNE4
ABI2 SYNJ2BP MTMR10 SLC22A5 CCSER1 CFAP70 CARD8 PCNX4 PIAS2 CENPC KANSL1 ATF7IP RBM5 DIP2A PLEKHM3 FMN1 MAPKAPK5 ZNF235 MRPS10P2 AC006116.20 ATM MON2 PNISR FAM221A C8orf34
OGG1 PLA2R1 WTIP C12orf76 ZNF37BP CCNL2P1 ACSM2A ICA1L RIC3 BLTP1 TAS2R30 TIMM9P2 C4orf36 AC073333.1 CSGALNACT1 SECISBP2 TIGD1 ELK4 RP11-443F16.1 AC009060.1 TRIM13 EXOSC6 HELB AAK1 ERVW-1
ZNF704 RPAP2 ARHGEF7 ACOT11 WDPCP RALGAPA2 KLK2 GPALPP1 SBF2 ZNF880 ZNF532 CD302 DMAC2L TET2 REV3L NSUN7 DTWD1 TSC22D1 RP11-347C12.1 VPS13C HOMER2 RP1-37M3.8 LRP2BP ALG11 N4BP2
PARP11 TARBP1 CDKL5 RP11-188C12.2 NBPF9 ZNF321P BMPR1A REL CACNB4 N4BP2L1 NHLRC3 CHD6 FSIP2 POLR2J3 UTY B4GALNT2 ANKMY1 ZNF43 MTRFR ZNF613 BIRC6 RORA IRGQ BEND4 STEAP4
AL023806.1 BLOC1S6 ZNF445 PARD3B HECTD4 SMG1P7 SENP6 WDR73 ZNF483 ZNF793 FAM47E KIAA0825 ZNF776 ZNF507 EFHC1 LRRC37A3 UBN2 AC074367.1 AHI1 CHD9 CRLF3 RFFL TNRC6A OLA1P3 ATP9B
